Transcription factor: Hand1 (heart and neural crest derivatives expressed 1)
Species: Mus musculus
Database: TransmiR v3, ChIP-seq

Level 1: binding at a predicted promoter (3):
mmu-mir-101c, mmu-mir-7015, mmu-mir-338
